Organism: Homo sapiens
Source: miEAA, GO Annotations indirect mature

microRNAs (142):
hsa-miR-1-3p, hsa-miR-106b-5p, hsa-miR-1184, hsa-miR-1200, hsa-miR-1226-3p, hsa-miR-122b-3p, hsa-miR-1249-5p, hsa-miR-1252-5p, hsa-miR-1307-3p, hsa-miR-1321, hsa-miR-1343-3p, hsa-miR-1343-5p, hsa-miR-149-3p, hsa-miR-16-5p, hsa-miR-17-3p, hsa-miR-17-5p, hsa-miR-186-3p, hsa-miR-18a-3p, hsa-miR-18a-5p, hsa-miR-1914-3p, hsa-miR-197-3p, hsa-miR-1976, hsa-miR-21-3p, hsa-miR-2115-5p, hsa-miR-218-5p,
hsa-miR-222-3p, hsa-miR-26a-5p, hsa-miR-26b-5p, hsa-miR-300, hsa-miR-302c-5p, hsa-miR-30c-1-3p, hsa-miR-31-3p, hsa-miR-3148, hsa-miR-3177-5p, hsa-miR-3192-3p, hsa-miR-3200-3p, hsa-miR-320a-3p, hsa-miR-320b, hsa-miR-323a-5p, hsa-miR-324-5p, hsa-miR-342-5p, hsa-miR-363-5p, hsa-miR-381-3p, hsa-miR-3907, hsa-miR-3908, hsa-miR-423-5p, hsa-miR-4293, hsa-miR-4299, hsa-miR-4323, hsa-miR-4324,
hsa-miR-4418, hsa-miR-4437, hsa-miR-4456, hsa-miR-4471, hsa-miR-4539, hsa-miR-455-3p, hsa-miR-4651, hsa-miR-4662a-3p, hsa-miR-4664-5p, hsa-miR-4668-3p, hsa-miR-4668-5p, hsa-miR-4674, hsa-miR-4690-3p, hsa-miR-4716-3p, hsa-miR-4723-5p, hsa-miR-4728-5p, hsa-miR-4739, hsa-miR-4756-5p, hsa-miR-4762-3p, hsa-miR-4764-3p, hsa-miR-4802-3p, hsa-miR-484, hsa-miR-5009-3p, hsa-miR-509-3-5p, hsa-miR-509-5p,
hsa-miR-511-3p, hsa-miR-5194, hsa-miR-541-3p, hsa-miR-544b, hsa-miR-545-3p, hsa-miR-548ac, hsa-miR-548at-3p, hsa-miR-548ay-3p, hsa-miR-548bb-3p, hsa-miR-548d-3p, hsa-miR-548h-3p, hsa-miR-548q, hsa-miR-548v, hsa-miR-548z, hsa-miR-552-5p, hsa-miR-5685, hsa-miR-5698, hsa-miR-570-3p, hsa-miR-6068, hsa-miR-608, hsa-miR-610, hsa-miR-637, hsa-miR-651-3p, hsa-miR-6515-5p, hsa-miR-654-5p,
hsa-miR-6737-5p, hsa-miR-6738-5p, hsa-miR-6742-3p, hsa-miR-6745, hsa-miR-6747-5p, hsa-miR-6750-5p, hsa-miR-6751-5p, hsa-miR-6752-5p, hsa-miR-6756-5p, hsa-miR-6766-5p, hsa-miR-6782-5p, hsa-miR-6783-3p, hsa-miR-6783-5p, hsa-miR-6785-5p, hsa-miR-6794-5p, hsa-miR-6795-3p, hsa-miR-6797-5p, hsa-miR-6803-5p, hsa-miR-6812-5p, hsa-miR-6819-5p, hsa-miR-6822-5p, hsa-miR-6826-3p, hsa-miR-6827-5p, hsa-miR-6830-5p, hsa-miR-6835-5p,
hsa-miR-6842-5p, hsa-miR-6845-3p, hsa-miR-6852-5p, hsa-miR-6870-5p, hsa-miR-6880-5p, hsa-miR-6883-5p, hsa-miR-6887-3p, hsa-miR-6890-5p, hsa-miR-7110-5p, hsa-miR-7111-5p, hsa-miR-760, hsa-miR-7847-3p, hsa-miR-7978, hsa-miR-8059, hsa-miR-876-3p, hsa-miR-939-3p, hsa-miR-939-5p

microRNA set: negative regulation of protein K48-linked ubiquitination (GO:0061944)
